Multiple Lipomata
Homo sapiens, Harmonizome dataset DisGeNET Gene-Disease Associations

Link: https://www.disgenet.org/browser/0/1/0/C0745730
Set type: disease
Association: gene-disease associations curated from genetic association studies
Measurement: genetic association by data aggregation from genome-wide association and other genetic association studies

Genes (28):
FLCN MT-CO3 TBXT RB1 MT-ND1 FUZ CCL2 MFN2 LEMD3 VANGL2 MT-ND4 MT-CO2 GNA11 MT-ND5 MT-ND6 AKT1 ENPP1 FGFR1 APC MEN1 MT-CO1 KRAS VANGL1 AP2S1 PIK3CA
MSTO1 SPRED1 ABCC6
